Organism: Homo sapiens
Source: Harmonizome dataset GeneRIF Biological Term Annotations
Set type: biological term
Association: gene-biological term associations from literature-supported statements describing functions of genes
Measurement: association by literature curation

Genes (15):
- APEX1 (apurinic/apyrimidinic endodeoxyribonuclease 1)
- BIRC5 (baculoviral IAP repeat containing 5)
- BRCA1 (BRCA1 DNA repair associated)
- BRCA2 (BRCA2 DNA repair associated)
- CNNM2 (cyclin and CBS domain divalent metal cation transport mediator 2)
- GARS1 (glycyl-tRNA synthetase 1)
- GIMAP2 (GTPase, IMAP family member 2)
- H2AX (H2A.X variant histone)
- HOGA1 (4-hydroxy-2-oxoglutarate aldolase 1)
- HSP90AA1 (heat shock protein 90 alpha family class A member 1)
- IL1B (interleukin 1 beta)
- MIR7-1 (microRNA 7-1)
- RELA (RELA proto-oncogene, NF-kB subunit)
- TP53 (tumor protein p53)
- U2AF2 (U2 small nuclear RNA auxiliary factor 2)

Gene list: xrays
